menaquinone biosynthetic process
Rattus norvegicus, Gene Ontology annotations

The chemical reactions and pathways resulting in the formation of any of the menaquinones. Structurally, menaquinones consist of a methylated naphthoquinone ring structure and side chains composed of a variable number of unsaturated isoprenoid residues. Menaquinones that have vitamin K activity and are known as vitamin K2.

Identifier: GO:0009234
Synonyms: menaquinone anabolism; menaquinone biosynthesis; menaquinone formation; menaquinone synthesis; menatetrenone biosynthesis; menatetrenone biosynthetic process
Parent terms: is a menaquinone metabolic process; is a ketone biosynthetic process
Aspect: biological process
Evidence codes: IBA biological aspect of ancestor; IEA electronic annotation; ISO sequence orthology; ISS sequence or structural similarity

Genes annotated directly (1):
- Ubiad1 (UbiA prenyltransferase domain containing 1): involved in, ISS; IBA; IEA; ISO
